Transmembrane channel like family (TMC)
Homo sapiens, HGNC gene groups

References: PMID:12812529.

Identifier: HGNC group 1135

Members (8):
- TMC2 (transmembrane channel like 2)
- TMC4 (transmembrane channel like 4)
- TMC1 (transmembrane channel like 1)
- TMC3 (transmembrane channel like 3)
- TMC5 (transmembrane channel like 5)
- TMC7 (transmembrane channel like 7)
- TMC8 (transmembrane channel like 8)
- TMC6 (transmembrane channel like 6)
